Organism: Homo sapiens
Source: miEAA, miRTarBase mature

microRNAs (17):
- hsa-miR-19a-5p
- hsa-miR-1251-3p
- hsa-miR-19b-1-5p
- hsa-miR-182-5p
- hsa-miR-410-3p
- hsa-miR-6885-3p
- hsa-miR-2052
- hsa-miR-1271-5p
- hsa-miR-125a-5p
- hsa-miR-96-5p
- hsa-miR-4670-3p
- hsa-miR-9-5p
- hsa-miR-664b-3p
- hsa-miR-3622b-5p
- hsa-miR-4642
- hsa-miR-19b-2-5p
- hsa-miR-579-3p

microRNA set: ZFAND1
